# ABplpppppp

Organism: Caenorhabditis elegans
Source: WormBase anatomy annotations

embryonic cell

Genes expressed here (8):
- mab-5 (Homeobox protein mab-5): WBPaper00001639
- egl-18 (Putative transcription factor egl-18): WBPaper00004833
- hcp-3 (Histone H3-like centromeric protein hcp-3): uncertain, WBPaper00005281
- nhr-2 (Nuclear hormone receptor family member nhr-2): uncertain, WBPaper00002779
- pal-1 (Homeobox protein pal-1): WBPaper00040986; WBPaper00004499 | enriched, WBPaper00061340
- elt-6 (Transcription factor elt-6): WBPaper00004833
- ten-1 (EGF-like domain-containing protein;Teneurin-1;Tox-GHH domain-containing protein): WBPaper00025239
- myrf-2 (Myelin regulatory factor homolog 2, N-terminal): WBPaper00040986

Genes expressed here: enriched, WBPaper00061340 (297):
aagr-3, abhd-14, acox-1.3, afd-1, aipl-1, algn-2, aph-1, apr-1, arp-11, arrd-14, aspm-1, athp-1, B0281.5, bath-10, bath-31, bath-9, bed-2, brd-1, C01A2.1, C01G6.3, C09F9.2, C34B2.4, C38D4.7, C39B5.2, C44B9.3,
C47A4.1, ccdc-12, cec-1, cec-3, cec-5, ced-2, ced-8, ceh-43, citk-2, col-111, crb-1, ctf-18, cutl-25, cutl-29, cutl-9, cwn-1, cyb-1, cyb-3, cytb-5.1, dhs-27, die-1, dna-2, dnc-4, dog-1, efl-3,
eftu-2, eif-2Bbeta, ekl-7, elof-1, enee-1, enu-3.2, erd-2.1, erg-28, erp-44.2, F02C12.1, F07F6.8, F10E9.7, F15A4.10, F22E5.7, F23C8.3, F26A1.4, F26A1.7, F26A1.8, F26F2.5, F26G5.1, F29G9.1, F31A3.5, F31D5.6, F36G3.2, F36H5.10,
F36H5.13, F36H5.17, F36H5.4, F36H5.8, F39F10.3, F39F10.4, F40G9.14, F40G9.15, F40G9.5, F40G9.6, F40H3.6, F41H10.1, F42A10.6, F42H10.2, F44F1.6, F46F5.16, F47E1.4, F53B1.8, F53B3.5, F53E4.1, F55C7.2, F57G12.1, F58H1.5, F59C12.4, fah-1,
fat-4, fbxb-101, fbxb-56, fbxb-9, fbxb-98, fbxb-99, fbxc-25, fbxc-28, fbxc-36, fbxc-39, fbxc-40, flh-3, gbas-1, gegf-1, glit-1, glp-1, gpa-15, gpa-16, gpch-1, gpn-1, ham-1, ham-2, hcp-4, hcp-6, hil-2,
hil-3, his-24, his-32, his-60, his-63, his-64, his-72, hlh-2, hmg-1.1, hmr-1, hpl-1, hrpa-1, htz-1, igcm-3, imp-2, inx-2, inx-3, K01A2.5, K02E2.11, K02F3.2, K05C4.9, K11H12.6, kbp-4, klp-19, knl-2,
laat-1, lag-1, let-19, let-418, let-607, lin-12, lin-26, lin-40, lin-44, lin-53, lir-1, lrch-1, lsm-6, M01E5.4, math-28, mboa-3, mdf-1, mel-28, met-2, mig-14, mig-22, mom-2, ndg-4, nhr-25, nhr-64,
npp-15, npp-3, npp-4, nrde-4, pdi-2, pes-5, pkc-3, pkn-1, plag-15, plr-1, pole-2, ppw-1, pqn-39, prdx-2, psf-2, ptl-1, pxf-1, R05D3.12, R09F10.8, R119.5, R11A5.3, R12E2.13, rab-11.2, rad-51, rbm-3.1,
rbm-3.2, rei-1, ret-1, rgs-10, rib-2, rig-1, sago-1, sas-5, scc-3, set-15, set-26, sex-1, skr-9, smrn-1, snrp-40.1, somi-1, spgt-1, spig-12, spr-5, sqv-5, sqv-6, sre-36, sto-1, stt-3, sup-26,
sup-35, swsn-4, swt-4, T03F1.6, T05C1.5, T05H4.11, T09B4.6, T10C6.7, T13H5.8, T22C8.4, T23F2.5, T24C4.2, T24E12.1, T27A1.2, T28B8.1, T28C12.6, T28D9.1, tag-325, tcl-2, tebp-2, tgn-38, thum-1, tlp-1, toe-2, trap-2,
try-5, tsct-2, tsp-9, txbp-3, uad-2, unc-84, utx-1, vab-2, vab-23, vab-7, vab-8, vang-1, vms-1, vps-15, VY10G11R.1, W02A2.9, W05H12.2, wdr-5.3, wrb-1, xnp-1, Y106G6H.14, Y113G7B.15, Y11D7A.19, Y37A1A.4, Y37E11B.2,
Y39C12A.9, Y46G5A.7, Y46H3C.5, Y51H4A.1, Y51H7C.15, Y52B11A.11, Y65A5A.1, Y75B8A.10, Y75B8A.18, Y82E9BR.1, Y82E9BR.17, Y87G2A.1, Y92H12BR.3, Y97E10AR.4, Y9D1A.1, ZC373.5, zeel-1, zen-4, zip-9, ZK1053.4, ZK512.1, zyg-9

Identifier: WBbt:0005960
Parent terms: is a embryonic cell
